Organism: Homo sapiens
Source: ChEA3 tissue library, osteoblast
Content: genes co-expressed with the factor in samples of this tissue

Co-expressed genes (300):
ZCCHC24, GAS1, ANGPTL2, FBXL7, MKX, CTDSP2, HR, CD302, TNS2, SKOR1, MAP2K5, SLC9A9, SLC27A3, MFAP4, TSPAN11, ABCA8, INSRR, THRA, SLC35E2B, FAM110B, DCN, ELANE, SLC44A1, EPHX1, PDGFD,
JDP2, ZFP36L2, SEMA3B, PLPP3, IGFBP4, FMO4, ZNF521, TNFRSF1A, TCF7L2, CTDSPL, ADAMTSL4, NFIX, SGCE, NID1, SH3D19, CPZ, LAMB2, PRRT2, CAT, FOXO1, SPATA6, CREBBP, AHCYL1, CYBRD1, THRB,
R3HDM2, KAZALD1, BOC, PER1, GGTLC4P, MAN1C1, WASF3, LTBP4, LAMA2, SLIT3, OMD, FOXO3, C5, TBL1X, CACNB2, RBL2, LRRC8D, TMTC1, NUMA1, BCL6, PCMTD2, LRP1, STIM1, KIAA1614, IL11RA,
FAIM2, IMPA2, RGL1, SETBP1, ARNT, FMOD, STON1, SELENBP1, VWA5A, XPNPEP2, RBMS1, PCOLCE, C2CD5, LRRN4CL, HDAC4, C6orf89, IL1R1, CEP126, FZD1, SAP30L, GPR78, MBTPS1, SLC38A4, GDPD5, ZNF446,
SPIDR, ZFP36L1, SLC5A9, WDR19, RP11-106M3.2, ASAP3, NUMBL, CEP68, AGBL3, AC066615.1, C1R, CTBP2, IFT140, ARHGAP6, ABCC5, NTRK1, TXNIP, SVEP1, SIK2, STEAP4, PIK3R1, TOB2, ZNF608, PDZRN3, SKI,
TMEM200B, SP1, SERPINF1, MAN1A1, SRGAP2, NFIA, TSPAN8, TSPAN32, SNX29, WDTC1, C1S, PLA2G6, CBX6, JUNB, EGFR, SEMA6C, COQ8B, PTH1R, GTF2IRD1, S100P, TNRC18, SLC48A1, CDC20P1, SLC8B1, PEX6,
CD81, PILRA, BTBD2, ACRBP, KAT8, GTF2I, MTSS2, AKR1C2, EFNA5, SMPDL3A, RSPO1, FYRD1, MOB3C, EEF2K, CDK14, ZFTA, ZFP36, CIC, CROCC, LAPTM4A, IFITM2, MKRN1, SUSD6, RARA, AKT2,
RAB11FIP3, ZNF503, PTPRA, CST3, FYCO1, SMAD6, RP11-1277A3.2, ARHGAP5, RNASEL, FLRT2, PHF2, MPPE1, SMARCA2, LRRC75B, CILP2, PRRC2B, PTN, PDE4A, BIVM, MTHFR, CILP, SULF2, HDAC7, TUT4, SCARA5,
SESN1, SLC2A9, TUB, PDGFRB, TBC1D5, NPHP3-ACAD11, CNNM3, PCDHB5, MYL3, ELF1, SGK2, ODAD2, C14orf93, MTHFSD, RARG, SIRT3, MLLT6, GAA, C1QTNF6, STAT3, CRTC1, LRRK2, FAXDC2, SSBP2, VEGFD,
MMP7, SRPX, EML3, KIRREL1, CNTNAP4, FBXL14, EDA2R, MDFIC, TMEM240, ATP8B4, PLD3, TTC17, SNX33, PLSCR4, RBM33, PODNL1, GPM6B, HTRA1, LAMA4, RERG, RFTN1, TIMP2, KLF15, TSPAN4, RAB3IL1,
CERS6, AMZ2P1, IL3RA, MEGF8, ID2, KLF4, POM121L9P, PPARGC1A, LY75, PTPRU, ARID1B, PLAC9, GPR153, FNDC3A, EEF2, ANKRD13B, CTDSP1, WDSUB1, MTMR9LP, HAND2, RP11-293D9.2, HOXA11, HOXD11, RXRA, LAYN,
FBLN5, SNX21, DDX17, ROR2, TIMP4, KLHDC2, RP11-211G3.2, PHYKPL, GBP2, RUNX1, VILL, CTD-3107M8.2, STAT5A, TOB1, ASS1, IQCN, RP11-5A19.5, FAT4, MRGPRF, HP1BP3, A4GALT, RP11-1042B17.2, PDGFRA, PABPC4, ZHX2

Transcription factor: GLI3 (GLI family zinc finger 3)
